kidney medulla atrophy
Mus musculus, Mouse Genome Informatics, Mammalian Phenotype annotations of single-gene genotypes

acquired diminution of the size of the inner portion of the kidney consisting of the renal pyramids, associated with wasting as from death and reabsorption of cells, diminished cellular proliferation, decreased cellular volume, pressure, ischemia, malnutrition, reduced function or malfunction, or hormonal changes

Identifier: MP:0011422
Synonyms: atrophic kidney medulla; atrophic renal medulla; kidney medullary atrophy; kidney medullary wasting; renal medulla atrophy; renal medullary atrophy
Parent terms: is a abnormal kidney medulla morphology; is a kidney atrophy

Genes whose perturbation gives this phenotype (10):
- Aprt (adenine phosphoribosyl transferase): Aprt<tm1Dwm>/Aprt<tm1Dwm> PMID:8864750
- Slc3a1 (solute carrier family 3, member 1): Slc3a1<pbl>/Slc3a1<pbl> PMID:12923163
- Adamts1 (ADAM metallopeptidase with thrombospondin type 1 motif 1): Adamts1<tm1Mapr>/Adamts1<tm1Mapr> PMID:14668204
- Agt (angiotensinogen): Agt<tm1Afu>/Agt<tm1Afu> PMID:9507198
- Aqp2 (aquaporin 2): Aqp2<tm1Ask>/Aqp2<tm1Ask> PMID:11035038; Aqp2<cph>/Aqp2<cph> PMID:3184310
- Glis2 (GLIS family zinc finger 2): Glis2<tm1Tre>/Glis2<tm1Tre> PMID:17618285
- Slc4a1 (solute carrier family 4 (anion exchanger), member 1): Slc4a1<tm1Llp>/Slc4a1<tm1Llp> PMID:17409310
- Ren1 (renin 1 structural): Ren1<tm1Tkh>/Ren1<tm1Tkh> PMID:15563565
- Vamp8 (vesicle-associated membrane protein 8): Vamp8<tm1.1Hong>/Vamp8<tm1.1Hong> PMID:19841070
- Ace (angiotensin I converting enzyme): Ace<tm1Keb>/Ace<tm1Keb> PMID:8642790
